GO term: nuclear membrane disassembly
Species: Caenorhabditis elegans
Database: Gene Ontology annotations
Description: The controlled breakdown of the nuclear membranes, for example during cellular division.
Identifier: GO:0051081
Parent terms: is a membrane disassembly; is a nuclear membrane organization
Child terms with annotated genes: mitotic nuclear membrane disassembly (3); meiotic nuclear membrane disassembly (3)
Aspect: biological process
Evidence codes: IMP mutant phenotype

Genes annotated directly (2):
- cdk-2 (Cyclin-dependent kinase 2;cyclin-dependent kinase): involved in, IMP PMID:10207147
- lpin-1 (LNS2/PITP domain-containing protein): involved in, IMP PMID:19494125

Further genes annotated to more specific terms (5):
efa-6 oma-1 oma-2 plk-1 wee-1.3
